leukocyte (part 1 of 3)
Homo sapiens, Harmonizome dataset TISSUES Text-mining Tissue Protein Expression Evidence Scores

Any of the blood cells that are colorless, lack hemoglobin, contain a nucleus, and include the lymphocytes, monocytes, neutrophils, eosinophils, and basophils. (BRENDA Tissue and Enzyme Source Ontology, BTO_0000751)

Set type: tissue
Association: protein-tissue associations from automated text-mining of biomedical literature
Measurement: association by text-mining

Genes (7607):
CD4, IL2, TNF, FOXP3, ICAM1, HLA-B, CSF2, MPO, CD79A, CD19, CD40, ITGAM, IL1B, IL4, HLA-A, CD5, CD86, CD40LG, NCAM1, CRP, PRF1, CTLA4, CD69, CD80, IL6,
CD34, CCL2, CCR5, HLA-C, IL10, IL2RA, CXCL8, ALB, IFNA1, VCAM1, FASLG, SELL, GZMB, TRAC, TLR4, CD38, TGFB1, SELP, ITGAL, C5AR1, THY1, LCK, CCL3, SELE, B3GAT1,
IL5, CD27, ELANE, CD276, CXCL10, CD68, TLR2, CCR7, RNASE3, IL1A, LYZ, BCR, CD44, KLRK1, CXCR3, IL3, BCL6, DECR1, HLA-DRB1, IL7R, TNFSF13B, TBX21, ITGA4, INS, MBP,
CD83, CD7, B2M, CCR2, TLR9, CD1D, CD22, IL17A, PTPRC, NELFCD, TP53, SYK, LTF, CD58, CTSG, CXCL9, SOD2, RAG2, CSF3, CCL13, ALPG, MMP9, ALPL, ALPP, F3,
MYD88, STAT3, CCL5, IL7, RAG1, CASP3, TNFRSF1A, FN1, SRC, ANXA5, CXCR2, PRTN3, AICDA, AKT1, CD33, HLA-E, GATA3, STAT6, BTK, CCR3, CXCL12, STAT1, EPX, KLRD1, CAT,
CR1, TFRC, KLRC1, MOG, FUT4, ERVW-1, PAX5, ADA, TLR7, IDO1, SELPLG, JUN, ACP3, CXCL1, IL15, LYN, CCL4, NFKBIA, FCGR1A, CD247, KLRB1, ITGB2, CCR1, CCR6, BCL2L1,
LTA, REL, FLT3, IFNG, VAV1, BAX, DNTT, TNFSF10, KLRA1P, CCL17, JAK2, TLR3, TSPO, CCL21, CD48, NFAT5, ITGAE, TNFRSF18, NCR1, GUSB, FYN, TNFRSF1B, HSPD1, CASP8, CXCR1,
TIA1, PMEL, CD52, CD79B, LAMP1, STAT4, GZMA, CARD17P, CCL22, CXCR5, CCND1, IL13, TF, CXCL13, JAK3, PTPN11, IFNB1, CD163, CD63, IRF4, CCL19, MICA, IL18, ALOX5, PCLAF,
CCL11, OAT, CD70, HLA-G, S100A9, CD209, PTGS2, HSPA4, CCL20, CD8B, SH2D1A, FCER2, MIF, EDA, GOT1, PPBP, IL1RN, LCP2, GOT2, NOTCH1, ICAM3, RNASE2, TNFSF9, FCGR2B, HMGB1,
CD36, PTPN3, HBA2, BCL2, SCARB2, CEACAM8, CD2, ATM, HBA1, IGHV3-30, CXCL2, APOE, CIITA, SCARB1, NR3C1, CX3CR1, PAX2, IGHV5-51, FPR1, ALK, PIGA, TSLP, PARP1, PDLIM7, PTPN12,
IFNA2, TCF3, CXCL5, CD1C, PTPRD, CD3G, MADCAM1, CD55, CXCR4, ITK, IL21, POMC, FCGR2A, C3, PLA2G1B, IGH, FTH1, KIR2DL1, KIR3DL1, BCL2L11, MTOR, CXCL11, HRAS, FTL, CD59,
PNP, CSF1R, MLANA, LAT, PLCG1, CSN1S1, MRAP, IGHV3-9, GNLY, NOS2, KIR3DL2, GPX1, ESAM, MMP2, MRC1, PDCD1, MBTPS1, TG, VEGFA, IL22, ASRGL1, LAG3, KRAS, CD8A, GPX4,
ICAM2, DCT, RELA, FPR2, KLRG1, ERBB2, MMP8, HP, CD72, CCL8, GPX5, NT5E, FOS, IRF1, S100A8, CDKN2A, MAGEA3, HLA-DPB1, MYC, HPR, MALT1, TNFSF4, ABL1, MUC1, F2,
PLG, JAK1, KIR2DL2, GLB1, BCL10, BPI, HPRT1, F8, TAC1, PPARG, TIMP1, CCL4L1, CD9, CD226, CCL7, GSTM1, CCL4L2, CD24, VWF, PTGDR2, SERPINC1, CD28, RELB, CD81, CD1B,
KIR2DL3, HMOX1, FCGR3A, TLR1, MAPK8, TNFRSF13C, HLA-DMA, RAC1, IGLV7-43, RBP3, CD3D, TYROBP, GRB2, DHDH, HLA-DRB5, GNG8, GCG, RAC3, AIRE, CD46, KLRC2, IGHV4-39, NOD2, SOCS3, ITGA2B,
RAC2, DPP4, TLR5, CAMP, TCL1A, CD47, NPS, CDR2, LY75, ACE, CBL, BTLA, GSTA1, CADM1, GSTA2, LGALS1, ITGA5, H2AC20, FADD, H2AC18, H2AC19, GSTA3, GSTA4, CD6, TAT,
SAG, PCNA, SERPINA1, PF4, TAL1, CX3CL1, ACKR1, HLA-DRB4, GSTT4, GSTT1, RORC, NFATC1, IGF1, RUNX1, CD244, TLR8, PDE4A, CASP9, CARTPT, APOBEC3G, LTB4R, EBF1, CD177, LGALS3, CSF3R,
CSF1, BIRC5, LTBR, S1PR1, BLNK, MAPK14, NLRP3, LGALS9, LEP, CR2, LDLR, IL23A, KITLG, CALM1, NT5C, CCR8, TYR, MMP1, GYPC, CALM2, CALM3, CABIN1, ACTG1, EOMES, CD37,
TRAF6, IL2RG, AFF2, SST, THPO, CREB1, ANXA1, CDR1, DNAH8, KNG1, SLAMF1, POU2AF1, ITGA2, PLCG2, TNFSF8, CTSC, FIP1L1, IL12RB1, TAPBP, MICB, XIAP, SPN, HCK, SPP1, TREM1,
WAS, CCL25, P2RX7, BCL3, CTSS, FCER1A, RNASEH2A, TYK2, BCKDHA, SLPI, GJB6, CD74, AOC3, PTEN, TXN, TCHH, CTRL, TRIM37, CXCR6, IL16, CMA1, HDAC9, SIRPA, DLL1, ETV6,
INSR, ARG1, CALR, ACTB, LPO, PDCD1LG2, PLAU, LBP, HLA-DQB3, PTAFR, SPI1, CARS1, NPM1, ITGB3, MYO1G, NAAA, CD200, PRKDC, LEF1, SEBOX, CHL1, OSTC, IRF3, TRIAP1, SOCS1,
CCND2, WT1, CXCL16, ETS1, LCN2, THBD, PREB, AHR, GGT1, FER, LMO2, HSP90B1, ICOSLG, INPP5D, CD14, MEFV, CDC42, IFNGR1, VIL1, FGR, BIRC3, PTPN22, EGR1, PRDM1, NOS3,
PTGDS, DCK, CCL18, IL9, VIP, MS4A2, TGFB2, HSP90AA1, NBPF10, CCND3, SERPINB1, RIGI, ITGAX, IL4R, EGFR, CD274, TPT1, GAD2, TNFSF11, AZU1, PLEK, TERT, SLC6A7, H3-7, H3-3B,
H3-3A, FUT7, LY96, ULBP1, NFATC2, H2AX, CCL1, MYB, ABCB1, IL12B, FCER1G, S100A12, CDH1, CDKN1A, CDA, TTR, MMP3, CYBA, HNF4A, G6PD, HLA-DQA1, TMPO, PRL, CD160, TRAF3,
MGAM, RASGRP1, CCL24, CDK2, VDR, CDKN1B, IL6R, FCGR3B, ULBP2, TNFRSF14, MDM2, RBPJ, PIK3CD, CDK4, GAPDH, TSHR, CISH, TLR6, SERPINE1, RGMA, IRF7, MAPK3, AGER, NGF, CTSB,
TRAF1, CCL27, PDC, CXCL6, TNFRSF11B, CEACAM1, LILRB1, TNFSF18, GLIS2, CSF2RA, GNRH1, RAE1, ESR1, FLNC, MX1, XBP1, IL1R1, XRCC1, FYB1, CALCA, SFTPD, SAA1, CRLF2, PI3, CTSD,
PHYH, EZR, IRAK1, STAT5A, FOXP2, ADAM17, CLC, LAMP3, PLAT, CLEC4C, SLC35B2, FGF2, MMP12, PPIA, CP, AFP, GFI1, CD180, CYGB, IFNAR2, MSN, C3AR1, SOS1, CD53, IRF5,
PHB2, PRKN, PTH, SIGLEC10, PLA2G4A, CYBB, LMNA, IL27RA, ADRB2, ZBTB7B, CYP1A1, IKZF1, BST2, UNC13D, XRCC6, PRSS3, HLA-DQB1, ORAI1, TNFRSF13B, BCL11B, F2R, IKBKB, FLT1, RFXANK, PIK3CG,
NRAS, PDGFB, GPR15, MMP7, NOD1, EPO, GBA1, SPG7, SMAD3, STIM1, SPIB, HRH2, NFKBIB, CEBPE, HBE1, CCL26, SDC1, PTPN6, WDR11, C1R, IL33, LAIR1, GSR, STAT5B, LTB,
HECA, CD200R1, MYH9, TNFRSF8, TARP, CDH5, FOXP1, DNMT3B, AKAP17A, LGALS7, CDK6, PDGFRA, APOB, APOA1, CENPV, BSG, PDCL, ACOT1, F7, TNFAIP3, RAB27A, NDUFA5, G6PC2, ZHX2, CARD11,
TPO, LCA10, UNG, RB1, IGHV4-34, IRAK4, SLAMF6, LY6E, ABCA1, DEFA3, ARSA, TPMT, IL31, RETN, IL11, PLP1, PPARA, ICOS, ERCC2, TK1, EPCAM, PBX1, SRSF1, SMUG1, SMAD2,
IFNA17, CNTN5, IRAK3, APOH, EBAG9, MAPK1, BACH2, RUNX3, KLHL27, TIMD4, LILRP1, TICAM2, IL32, PDGFRB, IFNA21, CCR4, CFP, COL17A1, RDH11, NGFR, PTPA, KAT5, GPI, IL27, MS4A1,
PSMB10, PXN, CLEC7A, CYP2E1, TFPI, STAT2, MTHFR, CD1E, XCL1, GSTP1, ITGA6, CCNT1, PTGS1, UNK, ID2, LYVE1, LAP3, MAF, RAF1, ULBP3, SKAP1, AR, TACR1, KCNN4, SIGLEC7,
GZMK, LYL1, C4A, PNN, RARA, LTA4H, DNMT1, MIR146A, ZBTB16, HBEGF, SAMHD1, CSK, EVPL, PGF, TOP1, OLR1, MKI67, ODC1, GSK3B, RDX, PTGER4, SERPINH1, MAGEA1, CD84, SRY,
TLX3, BLK, PGK1, PRAME, ATP4A, ATP12A, PROM1, ITGAD, NBPF8, CCL15, ADCY2, CXCL3, LOX, FOXN1, CCL3L1, TXK, HSH2D, AGO2, FSCN1, CTSK, C1QBP, KLF2, TNFSF14, SATB1, MIR223,
EGR2, STX11, IKBKG, MSH2, SIGLEC8, GATA2, AIFM1, TIMP2, FKBP1A, CTSL, IRF6, PIDD1, F12, PSMA7, ITGB7, ANPEP, EDN1, PLA2G2A, LILRB2, SEMA4D, AIF1, OSM, MB, SPTA1, CDK9,
SIGLEC9, FERMT3, STK16, F2RL1, IVL, ADGRE5, DUOX1, HMGCR, CRH, HPSE, XCR1, ZNF185, BATF, NOTCH2, YY1, IMPDH1, IL10RA, HBZ, CFTR, HAVCR1, PPIG, NOTCH2NLA, SLC5A8, F9, HRH4,
LY9, CHIT1, FMR1, CD207, THBS1, CNR1, IL33R, KMT2A, HMGA2, CAV1, HDAC1, HIF1A, NFKB1, TGM2, IRF2, DSG3, MED28, TCF12, TRIM21, KLK3, DUOX2, MIR17, RNASE1, MME, NFKB2,
NCF1, TLX1, IFNAR1, ABO, CYSLTR2, CARD9, HRH1, MECOM, MAP4K1, MGAT5, EBI3, CD93, PLAUR, RIPK1, TGFBR2, CMKLR1, SLC3A2, MLH1, STAC, LIG4, ATR, SERPINA2, NECTIN2, PTER, TFDP3,
DOCK2, ALCAM, SMARCA2, CRKL, KLF10, HSPG2, FAS, LTC4S, FOXO1, EZH2, MUC5B, LPA, GP1BA, NFIL3, BMI1, CD1A, ID3, MERTK, ART1, ENO2, ERAP1, PRNP, KLRF1, FCRL4, TNFRSF6B,
PGM3, BCL2A1, DHFR, MAG, CCL23, ADAM10, LSP1, CFH, SWAP70, CEACAM6, TYMS, DEFB4A, TNFRSF21, GNA15, SMAD7, APAF1, GNA11, DOCK8, TRIM5, NUP214, MMP11, CANX, TNC, ADK, JUND,
CD99, ANK1, CNTN2, RHD, PADI4, KDR, DPT, SERPINB9, ADSL, TIGIT, RARRES2, NRP1, GIMAP5, HDAC7, GZMM, FPR3, IFNL3, SIGLEC14, LILRA6, CREBBP, RARS1, DIABLO, SP1, DOCK5, CD300A,
FGFR1, LAIR2, IRF8, CTSA, PKM, NAMPT, PTS, SERPINB2, HDC, CHI3L1, CYCS, APRT, CTNNB1, HEXA, JAG1, YME1L1, SEPTIN4, PROS1, CLPS, FGF1, BDNF, NPB, MAPK9, MMP10, OCLN,
TADA1, ARHGAP45, MPL, WNT3A, TCF7, FGF7, VIPR1, SHPK, TMSB10, FBLL1, HSPA8, ALOX15, CFB, LAMP2, BIRC2, MGAT4C, LMO1, IL2RB, NLRC4, MCM8, ADORA2A, CDSN, CRNN, GFAP, GLA,
VIT, MMP13, RP9, TRAF5, ADGRG6, TMEM132D, H2BC7, H2BC4, BCL11A, MMP25, AK5, GLS2, MBL2, CLEC10A, CDK1, LAT2, POLR1D, PLA2G10, NCF1C, LARS1, SPHK1, C5, XRCC3, SLC37A4, S100B,
TIPARP, RET, EPOR, MMP14, LEPR, SCGB1A1, RGS1, CYSLTR1, GGT2P, CCN2, SERPING1, HDAC11, HSPE1, SLURP1, LRRC32, FSCN2, GRHL1, CRTAM, ATP2C1, FSCN3, IL18RAP, KRTAP1-3, GADD45A, F11R, NANP,
PFN2, MCAM, HLA-DQA2, KLK8, OGG1, CLEC2B, SIRT1, DHODH, ITGB1, CACNA2D4, TNFRSF9, OR10A4, GC, DNM2, KRTAP1-1, BCHE, CCNB1, SMPD1, PLA2G7, LOXL1, SRGN, HDAC2, TJP1, GSTM2, SERPINF2,
WAPL, CD3E, DCLRE1C, PFN1, PIM2, SPHK2, BRCA1, FURIN, GSN, AXIN1, UEVLD, CLEC4E, PTK2B, JAM3, IGHE, BATF3, MIR21, IL18BP, HSPA1A, FBXW7, EPHX1, CTCF, PTGES, CLEC4A, PIK3C2A,
IL18R1, DAPP1, LATS1, PDPN, GAB2, ALYREF, GLYCAM1, HAMP, MCF2, PFN4, UMOD, AMBP, ANXA2, FOLH1, HAX1, FXYD5, ISG15, CFI, BST1, XPO1, XPC, AQP4, EDNRA, FCN1, PGM1,
TMSB4X, ANG, FANCA, SERPINA4, APP, PGR, IL17RB, XRCC4, C5AR2, TNFRSF25, ALOX12, RO60, TRADD, RHCE, PROK2, TMEM11, PPIB, DLL4, PTPRJ, APCS, TYRO3, IGHV1-2, PDXK, RPS6KB1, HVCN1,
KLRC3, GLS, DICER1, AAAS, DYNLT1, IL12RB2, MNT, SH2B3, SLC2A1, PVR, WARS1, GZMH, CFLAR, CASP2, PPY, TIRAP, HEXB, ATG5, PDE4B, KLKB1, TGFBI, LILRB4, AOAH, FUT2, ERCC1,
F5, TET2, MLLT1, MFGE8, AXL, BECN1, STXBP2, RASA1, CYP2D6, CST3, RFX5, IDS, CLEC9A, FCGRT, DLK1, EGR3, TNFSF15, FGL2, SLC11A1, ABCG1, NUCLEOLIN, SH2D2A, CNR2, SERPINB6, IL5RA,
CASP10, LGALS4, ST8SIA2, PSMC6, PROCR, ISG20, SPART, IFNL1, AIM2, S1PR3, BAGE2, RFX1, IDUA, GMPS, F10, LRPAP1, GUCY2C, IL22RA1, ACHE, LILRA2, HOXD9, CLEC6A, GPR135, FCRL3, MAP2K3,
HOXA9, DNMT3A, RETNLB, KIR3DL3, C1S, VAV2, CYP2D7, H4C3, H4C2, H4C1, H4C6, H4C5, H4C4, H4C12, H4C11, H4C9, H4C8, SNRNP70, H4C15, LIG3, H4C14, TLR10, VAV3, H4C13, H4C16,
EIF2AK3, NPR1, RPS19, CAST, PIGT, GADD45B, DAXX, MMUT, SH3BP2, MSH6, HK1, SIGIRR, PIGR, DMD, IGKV1D-42, VNN2, TSC22D3, VCL, LYST, PGLYRP1, SDC4, FCMR, ELAVL1, CYP1B1, HFE,
CEACAM3, CRK, PDE7A, FLG, IGHV1-69, CORT, RFXAP, RAPGEF1, MNDA, CD82, IFT122, ANGPT1, TNFRSF10B, DNASE1, ANGPT2, ASXL1, NEUROD1, CD96, RAD51, CORO1A, TFG, SLC17A5, MRE11, RAP1A, MAPK10,
TYMP, LPL, PTGDR, VEGFC, CASP6, MDC1, IL26, IGF2, HPGDS, KIR2DS4, SART1, PRRC2A, DEFB1, PKLR, FBXL20, JCHAIN, GYPA, CXCL14, FCAR, MYLK, CALCR, PRKD1, GYPE, SLA, IL17RA,
REN, IL17RC, VASP, CAMLG, BGLAP, GNRHR, ENTPD1, SDC2, TNFSF13, GCSAM, PTHLH, TRIM45, IL1R2, PTPN2, NDUFAB1, GAA, MNX1, MAP3K8, IRGM, CYTH1, TCN2, TRAF2, CA2, H2BC26, H2BC18,
H2BC9, CLEC3A, H2BC5, CYLD, OPRM1, FBL, MCL1, USH2A, MET, FKBP4, GP9, LAD1, S1PR5, LECT2, MIB1, H2BC1, PON1, TRPV1, IAPP, SOCS5, PAG1, BANF1, SORBS1, CPN1, HLA-F,
HCG4P11, IGBP1, SERPINA5, PAPPA, HBB, S100A4, SP100, MAPT, SOX11, NOX1, ETS2, NPY, AHCY, IFITM1, RNGTT, IL23R, FANCC, HYLS1, MSLN, P4HB, NF1, LILRA3, NFKBIE, HPX, PPARGC1B,
IMMT, SOCS2, MECP2, RAD50, CHGA, ATF2, JAG2, HCLS1, CCR9, CNST, TEC, SMAD4, S1PR4, UTY, DSG1, NFE2L2, NOTCH4, RRM1, TBX1, CASP7, FCN2, SGPL1, PTPN1, UNC93B1, MAEA,
SERPINA9, LUM, PAK1, BANK1, HSF1, SEMA7A, RUNX1T1, C1GALT1C1, FES, POU2F2, CCL16, G6PC3, G6PC1, GPR183, SLC25A30, SLAMF7, FKBP5, NIT1, CDKN2B, TBP, CIB1, KRT14, TCF4, TOB1, ITGB6,
NOTCH3, HDLBP, TBXAS1, ITGB8, TGFB3, NFATC3, CLEC4M, TYRP1, GPR176, LDHA, TGM4, XPA, CHEK1, LPCAT2, JUNB, PCDH8, DDIT3, MPIG6B, CREM, TNFSF12, NOG, PSTPIP1, LARGE1, IFI30, PTGIR,
SIL1, PML, HCAR2, CEACAM5, IMPDH2, MSR1, H2BC8, PLVAP, NUP98, STS, GP2, CYP27B1, S100A7, PLD2, MAPKAPK2, TNIP1, HBD, BRCA2, ADCYAP1, STING1, GCA, MDK, GHR, STIM2, PNMA2,
ESR2, EPHA2, HLA-DPA1, PDE6D, MST1R, CD151, ADAM8, AGTR1, ENO1, NLE1, HSD17B10, PMAIP1, ADORA3, PAEP, FFAR2, IL15RA, PPP3CB, H2BC6, H2BC10, RIPK2, IFI16, FOXO3, DEFA4, SHKBP1, TPBG,
SKP2, GAS6, IFIH1, IGF1R, XDH, PPP3CA, STAP2, SMARCA4, ATF3, ITGB4, EIF2AK4, IL13RA1, LBR, GRAP2, COX5A, ZAP70, TIMP3, TIAL1, TSC2, SULT2A1, ARSH, MAGEA4, TNFRSF12A, AHSG, PIM1,
PDE4D, TNNT2, CTSW, PMS2, EFNA5, CHRNA4, PYGM, DCLK3, GCNT1, SOD3, TNFRSF17, GRP, DNM1, ITPR1, TNS1, GCH1, CYP2B6, CD101, MARCHF1, FCGR2C, DEFA1B, CAMKV, NOX4, BIK, ATL2,
FOSL1, CILK1, SART3, FCRLA, CES1, PPT1, NFATC4, AKR1B1, ACP2, ID1, CD5L, NUP153, LONP1, FOLR2, SHMT1, HDAC3, IRS1, OSMR, HMBS, LDHB, PPP2CA, TOX, PRDX5, DGKA, SFTPC,
PPP1R14A, LIM2, PHLDA1, MAFB, GHRL, INSM2, PTPN13, ANXA4, IRF9, AGT, RFC1, IZUMO1R, MON2, ARID3A, DEFA1, SEMA4A, TFCP2, FCRL5, NCF4, NECTIN1, CEBPB, MITF, PTPRCAP, GRK2, ALDH2,
ADAMTS13, CHRFAM7A, GRN, HRK, AGA, IL13RA2, CCL14, RENBP, PYGL, ADM, IFNGR2, CLN3, SOX4, CBS, PKN1, POLDIP3, ADO, A2M, DMBT1, F13A1, RAET1E, FOLR1, NBN, TCIRG1, ST6GAL1,
RAD21, PRSS16, IFIT1, AFF1, COG2, CLEC2D, GRAP, PYGB, ABCC1, LGALS8, AKAP13, ARHGEF1, GH1, TICAM1, MIXL1, PIGN, GPR162, GAST, VPREB1, VSIG4, CTSE, TNFRSF4, APBB1IP, HAND1, ATG16L1,
SKP1, SP3, EP300, TOLLIP, KHDRBS1, ERAP2, BMP2, SNRPN, CYP1A2, ZP3, TRPM7, HLA-DMB, IGHJ6, P2RY2, GOLPH3, MTAP, IGFBP3, GTF2I, GABARAP, EPGN, SAA2, TBXA2R, ACTA1, SERPINA6, ERCC5,
ZBTB32, TAL2, AREG, TP63, IDH2, DKK1, FLNA, PSMB11, NKX6-2, CDIPT, DAP, SLK, CLEC5A, IRS2, ARF3, SAR1A, MAGEC1, NR3C2, CKAP2, BMX, HAS1, GSS, HNRNPLL, SPARC, MATK,
ARRB1, GJA1, RAB3IL1, ACAN, DTYMK, PSCA, CLTC, MYH11, NPTN, LIG1, RALA, WNT5A, SLC6A4, ZC3H12A, FANCD2, CLEC12A, FCRL1, COL18A1, SNRPD1, SRPRA, NCF2, LMNB1, MN1, RAP2B, CLU,
MGMT, COL7A1, MAML1, DHCR7, SNHG12, EIF2S1, PANX1, ARPP21, CTAG2, POLH, IGHV3-21, IL17F, TSPAN1, PRLR, TRPC3, FKBP2, PFKM, MBD4, IRAK2, IL20RA, PRDX1, KRT16, SLC5A7, CDAN1, PTPRN2,
DEFB103A, DYNLRB1, CLEC11A, IL17C, TAF8, FXN, AQR, ATG7, CKLF, MMD, PSEN1, PAK2, TNNI3, ADGRE2, TRPM3, ENTPD2, CYP3A4, CDKN2C, TSKU, ITPR3, IFNE, IDH1, SELENOS, BMF, MACROH2A1,
ABCG2, REV1, NLK, PMP2, SCARF1, P2RY8, NPRL3, PTCRA, RAB1B, CCRL2, MSMB, NAT2, DEFB103B, PTCH1, TGFBR1, KLRC4, GNAS, NAGA, IRX2, VIM, FHL2, APPL1, NAA50, SLC44A2, MUC2,
SCG2, SRF, BTNL2, YARS1, EIF4EBP1, MYBL1, RORA, HLX, PPP1CA, GCK, MAP3K20, RBMS1, TERF1, CLTA, HOXC4, TAP1, MAVS, CSN2, PALLD, ARHGDIB, ST3GAL4, IL19, MDH1, FECH, NR4A1,
CHST4, CREG1, KRT18, AXIN2, MACROH2A2, EEA1, ASNS, MAPRE2, ART3, LGMN, APC, DGUOK, DUSP5, ARSB, SLC25A16, MAGEA6, CYFIP2, NCCRP1, FLNB, ATP6V0A2, M6PR, KAT2B, GALC, UBASH3B, GIMAP4,
EIF4E, IGHG1, NKG7, TRH, NHERF1, TCL1B, POT1, SYP, PTPN7, ARHGDIA, EFHD2, TCF7L2, CTTN, ABCC3, H2AC14, H2AC7, CLDN5, H2AC12, ITGA3, TPI1, LMAN1, H2AJ, USF2, DPP8, LGALS3BP,
IL31RA, ACKR5, CYP2C9, DCSTAMP, PTMS, PIK3CB, LITAF, HLCS, FGF19, ADAM22, SRI, CYB5R3, DYNC1I2, ATIC, RUNX2, H2AC17, HSPA9, MX2, H2AB1, H2AB2, P2RY11, PPAN-P2RY11, H2AZ2, BMPR2, COL1A2,
H2AC11, MAP2K1, STX2, PYCARD, RNASEL, ESX1, SMPD2, CHM, NLRC5, NDUFB9, TSN, IL34, DEK, BID, BCAR1, CYP4F3, DEFA5, H2AC8, H2AC4, FOSB, PDYN, ELP1, IL21R, ZCCHC7, POU2F1,
PPP2CB, ADH1B, IL20RB, RACK1, CYTIP, CYP4V2, GNAQ, MAGEA10, TLN1, HAVCR2, NLRP1, STAB1, PRDX6, FLOT1, NSG2, BTN3A1, CPB1, ADGRE1, IKZF3, IFNL2, PPP4C, DPYD, CFD, S1PR2, CHST2,
PPP5C, PPP3CC, RMND5A, HNRNPC, SCYL1, EEF1A1, AVIL, CASR, LDHC, PPP1CB, DEF6, PER1, VCAN, BAG1, PREP, RNASE6, MTR, FBXO8, ANOS1, DDX19B, GP6, FUT1, CIMIP1, IL4I1, PPP6C,
KLK11, TES, RASGRP2, GFI1B, ST3GAL1, ENDOG, PHF6, JPT1, COL1A1, CUL5, NTS, OGT, PPEF1, PIAS3, HMMR, A1BG, ILF3, EMP2, OSGEP, C2, TH, NR0B2, CD300LF, HOXB8, MDH2,
PHB1, ARF6, ALLC, KLF13, DYSF, GPC3, IGLL1, KLF4, DUT, ANXA6, TCN1, GAL, TGM1, DOK3, DLEU2L, LCP1, KMT2B, NPPA, NEU2, LRP5, SBDS, TBK1, MYOM3, MC1R, PTPN9,
MAP3K7, NFATC2IP, TREX1, FLT4, LRBA, BAK1, SP6, FST, GP5, ADSS2, RC3H1, MARS1, TAF1, FOXG1, LALBA, KISS1R, CPA6, ROCK1, GLG1, IFIT3, RNF19B, FANCB, PRDX2, FMN1, FGD1,
PPP1CC, APOBEC3D, TNFRSF11A, NFE2, GALT, IVD, IL3RA, FCHSD2, RAP1GAP, ORM1, MYEF2, TOP3A, NSL1, SFTPB, MGP, MYCN, DBNL, ORAI2, PC, AMH, PLEKHA2, SERPIND1, MTO1, NLRP10, KLK1,
NCR3, ZEB1, GCLC, ARF1, SEMA3A, DEFB104B, MT3, KIT, HDAC4, VIPR2, GPR17, RASGRP3, TXNIP, ACAT1, DOK1, RNF31, P2RY6, MAP4, UGCG, SRRM1, KRT5, NAGLU, ELF3, BNIP3, CBFA2T3,
CYP2C19, HLA-DOA, PON2, EML1, TPM1, FMNL1, CLDN1, ICAM5, LDHD, PER3, PCSK9, DLX3, PICALM, ZFPM1, TRAT1, AP3B1, PRR4, CD2BP2, CCK, COL4A3, STX1A, EPHA1, NPHS1, MYOD1, HYOU1,
PTPRN, PPARD, CHD4, HRG, SQSTM1, HOXA10, MTCP1, GBP1, PLSCR1, ZNF521, SUCLG2, NEDD9, STIL, RASGRP4, CDC25A, WRN, JAM2, DCN, PSEN2, ORAI3, SIVA1, ADORA2B, NOS1, CNOT2, MLX,
ZKSCAN7, PARP9, SFRP1, ITIH4, ENPP2, NEXN, GPR4, SCN10A, GPR68, STK17B, HAND2, PENK, WDR76, IL6ST, SH3BP5, TAP2, TRAF4, GPNMB, RHOB, PTK2, FUT3, SNAP23, ZFP36, FBXO17, BCAP31,
CSTA, SEPSECS, EPHX2, KDM6B, ANXA3, CASP4, BTG1, RFC2, UBE2K, UBE2N, CSN3, SARS1, HLA-DOB, NEDD4, TBL1XR1, SLC2A2, KRT8, MAP2, PADI2, BAG6, CD8B2, DYRK1A, TUB, HIVEP3, ITPKB,
IGKV3-20, GNGT1, H1-3, H1-5, YBX1, CD164, RIPK3, NME2, NSF, TNFAIP2, P2RX4, IL12A, GNPTAB, PF4V1, CLEC1B, CD200R1L, LCT, SPNS2, CDC25C, ENGASE, POLL, ELF4, PLA2G6, ABCC8, HSPA1B,
BMP4, PER2, LRP6, TNFRSF10A, EPHB6, ATN1, GPR65, ITPA, RAET1L, GALNS, CA9, AMD1, LILRA1, PARG, MAP3K5, HOXB4, ERN1, LORICRIN, BEAN1, FCN3, CSPG4, CSH2, DDR1, NOB1, EPB41,
MARCKS, CDH2, ADRA1D, C1QA, AKT2, SHARPIN, IKZF2, GLO1, RCAN1, DCXR, KNTC1, ARL6IP5, MPZ, CRYAB, SSB, IL22RA2, SNRPA, HTRA2, GHRH, PHF11, DROSHA, NDN, DPP9, FKBP3, JMJD6,
DDB1, CLEC3B, OAS1, MAPK11, ACKR3, CTSH, PKD1, SDF4, C9, GALE, KRT20, GADD45G, FZD1, ZNF395, CPB2, HSPA5, PRODH, EDNRB, IFIT2, TAB1, SKAP2, IGLV2-14, B4GALT6, FOXM1, SDHD,
MUTYH, PDCD2, ROR1, ADAM28, MINK1, HNRNPDL, CERK, AP2M1, PDCD4, RAB8A, DCTD, IFNA8, PYCR1, FOXO4, DUSP22, PIK3CA, PCSK7, HDAC6, PRDM2, POLM, MAGT1, DAPK1, YES1, CRYZ, RAET1G,
ABCB4, UHRF1, LANCL2, NUDCD1, UCP2, EFNA1, CARD14, UBAP1, BLM, MMAB, NUMBL, BMP7, DUSP2, IFNA10, RICTOR, TANK, OR10T2, PRKCQ, LRRK2, MEN1, ZSCAN1, RYR1, APOBEC3A, KRT19, SGSH,
FKBP7, PRKAR1A, PIAS1, TPP1, BAALC, FKBP9, FHIT, ROMO1, MZF1, FGFR3, CLDN7, MINDY3, TUBA1A, MRI1, CDKN2D, BAD, EWSR1, CYP2A6, DNAJB1, EREG, EEF1A1P6, ARRB2, BBC3, BCL9, FLOT2,
PIGB, DNASE2B, TSG101, STMN1, SERPINB8, CEBPD, IGHD3-10, HGF, HMGB2, HBG2, POLI, ATRN, IGFBP1, DNASE2, MIR19A, FUT6, VCP, IL9R, SULT2B1, FABP9, FUT5, COL4A5, ZMYM2, FKBP6, HSPA1L,
BTN3A2, RPS6, SORD, IBTK, MAP2K4, AVP, ILK, OPA1, PMM2, TREM2, E2F4, SLC22A16, HNRNPA2B1, CTSZ, CMKLR2, STYK1, OSCAR, CETP, PLPP6, KLK7, DUOXA1, RPTOR, CAMK2B, PRIM1, PRKD2,
IGHV4-59, GPR32, COLQ, AURKB, BACE1, CEL, HIVEP2, SIGLEC1, PNPLA6, SOS2, ASGR1, PPP1R12A, MSC, ASS1, PLK1, NSD2, UBP1, CD2AP, PSMB8, HTRA1, MEIS1, FEN1, TFF3, RGS16, LPP,
ALDH1A2, SETBP1, ASGR2, IGLV3-10, TPP2, RPL22, SPIC, ABCE1, ADA2, NHEJ1, UCKL1, EPHA4, ALAD, MS4A3, SNED1, XPNPEP1, MAL, GPR83, IGF2R, HNMT, RBSN, HMGA1, BTG2, MARK2, IFNLR1,
BTG3, MAP1LC3B, EPHB2, GPANK1, IDE, JAML, NR4A2, CLEC16A, MVK, NES, MIR221, HSP90AB1, PKD1P6, MAGEA12, DVL1, PRSS1, DDB2, HARS1, ATF4, ATF1, SUV39H1, P2RX1, PLS3, COPS5, ENG
